Phenotype: Abnormal upper to lower segment ratio
Species: Homo sapiens
Database: Human Phenotype Ontology gene annotations
Description: A deviation from normal of the relation between the upper and the lower segment of the body, where the lower segment is defined as the length between the top of pubic symphysis to floor, and the upper segment is defined as the top of head to top of pubic symphysis.
Identifier: HP:0012772
Parent terms: is a Abnormality of body height
Child terms with annotated genes: Reduced upper to lower segment ratio (1); Increased upper to lower segment ratio (2)

Genes in whose patients this phenotype was looked for and not seen (1):
- SLC13A1 (solute carrier family 13 member 1): hyposulfatemia with skeletal dysplasia (OMIM:621654, 0/1)

Further genes annotated to more specific terms (3):
FGD1, FBN1, FBN2
